GO term: eukaryotic translation initiation factor 3 complex
Species: Caenorhabditis elegans
Database: Gene Ontology annotations
Description: A complex of several polypeptides that plays at least two important roles in protein synthesis: First, eIF3 binds to the 40S ribosome and facilitates loading of the Met-tRNA/eIF2.GTP ternary complex to form the 43S preinitiation complex. Subsequently, eIF3 apparently assists eIF4 in recruiting mRNAs to the 43S complex. The eIF3 complex contains five conserved core subunits, and may contain several additional proteins; the non-core subunits are thought to mediate association of the complex with specific sets of mRNAs.
Identifier: GO:0005852
Synonyms: eIF-3; eIF3
Parent terms: is a protein-containing complex; part of cytoplasm
Child terms with annotated genes: eukaryotic translation initiation factor 3 complex, eIF3e (2); eukaryotic translation initiation factor 3 complex, eIF3m (4)
Aspect: cellular component
Evidence codes: IBA biological aspect of ancestor; IEA electronic annotation; ISS sequence or structural similarity

Genes annotated directly (4):
- eif-3.B (Eukaryotic translation initiation factor 3 subunit B): part of, IEA; ISS; IBA
- eif-3.D (Eukaryotic translation initiation factor 3 subunit D): part of, IEA; IBA; ISS PMID:9341143
- eif-3.K (Eukaryotic translation initiation factor 3 subunit K): part of, IEA; IBA; ISS PMID:22590572
- ZC443.3 (Glutamic acid-rich protein-like): part of, IBA

Genes annotated directly: part of, IEA (4):
eif-3.E, eif-3.F, eif-3.I, egl-45

Genes annotated directly: part of, IEA; IBA (7):
- cif-1 (COP9/Signalosome and eIF3 complex-shared subunit 1)
- C03H5.5 (TPR_REGION domain-containing protein)
- eif-3.G (Eukaryotic translation initiation factor 3 subunit G)
- eif-3.L (Eukaryotic translation initiation factor 3 subunit L)
- eif-3.C (Eukaryotic translation initiation factor 3 subunit C)
- eif-3.H (Eukaryotic translation initiation factor 3 subunit H)
- eif-3.J (Eukaryotic translation initiation factor 3 30 kDa subunit)
